# ADA2

Organism: Saccharomyces cerevisiae
Source: Enrichr library PPI Hub Proteins
Set type: proteins that physically interact with the named protein or belong to its complex
Resource: http://amp.pharm.mssm.edu/X2K

Genes (125):
- AFT1 (DNA-binding transcription factor AFT1)
- AHC1 (Ahc1p)
- APL6 (AP-3 complex subunit beta)
- ARP4 (Arp4p)
- BIT61 (Bit61p)
- BTN2 (Btn2p)
- CCT8 (chaperonin-containing T-complex subunit CCT8)
- CDC23 (anaphase promoting complex subunit CDC23)
- CDC31 (centrin)
- CHD1 (chromatin-remodeling ATPase CHD1)
- CSE2 (Cse2p)
- DPB3 (DNA polymerase epsilon noncatalytic subunit)
- EAF1 (Eaf1p)
- EPL1 (Epl1p)
- ESA1 (NuA4 histone acetyltransferase complex catalytic subunit ESA1)
- FAB1 (1-phosphatidylinositol-3-phosphate 5-kinase)
- GAL11 (Gal11p)
- GCD7 (translation initiation factor eIF2B subunit beta)
- GCN5 (histone acetyltransferase GCN5)
- HAP2 (transcription activator HAP2)
- HEM13 (coproporphyrinogen oxidase)
- HFI1 (Hfi1p)
- HHT1 (histone H3)
- HSP42 (heat shock protein HSP42)
- HTB1 (histone H2B)
- HTB2 (histone H2B)
- ISU1 (iron-binding protein ISU1)
- KAP123 (karyopherin KAP123)
- KAT2A
- MED1 (Med1p)
- MED11 (Med11p)
- MED4 (Med4p)
- MED6 (mediator complex subunit MED6)
- MED7 (mediator complex subunit MED7)
- MED8 (RNA polymerase II mediator complex subunit MED8)
- MLP1 (Mlp1p)
- MRP4 (mitochondrial 37S ribosomal protein uS2m MRP4)
- MRPL6 (mitochondrial 54S ribosomal protein uL6m MRPL6)
- MSN2 (stress-responsive transcriptional activator MSN2)
- MSN4 (stress-responsive transcriptional activator MSN4)
- MSP1 (protein-degrading AAA family ATPase MSP1)
- NAM7 (ATP-dependent RNA helicase NAM7)
- NGG1 (histone acetyltransferase NGG1)
- NUT1 (Nut1p)
- NUT2 (mediator complex subunit NUT2)
- PCF11 (Pcf11p)
- PDR1 (drug-responsive transcription factor PDR1)
- PGD1 (Pgd1p)
- PRE5 (proteasome core particle subunit alpha 6)
- PRP40 (snoRNA-splicing protein PRP40)
- PRP45 (mRNA splicing protein PRP45)
- PSA1 (mannose-1-phosphate guanylyltransferase)
- PSK1 (serine/threonine protein kinase PSK1)
- RBG1 (GTP-binding protein RBG1)
- REX4 (putative 3'-5' exonuclease)
- RGR1 (Rgr1p)
- RIO1 (protein kinase RIO1)
- RPC11 (DNA-directed RNA polymerase III core subunit RPC11)
- RPC17 (DNA-directed RNA polymerase III subunit RPC17)
- RPL14A (60S ribosomal protein eL14 RPL14A)
- RPL17B (60S ribosomal protein uL22 RPL17B)
- RPL18A (60S ribosomal protein eL18 RPL18A)
- RPL19A (60S ribosomal protein eL19 RPL19A)
- RPL30 (60S ribosomal protein eL30 RPL30)
- RPL33A (60S ribosomal protein eL33 RPL33A)
- RPL35A (60S ribosomal protein uL29 RPL35A)
- RPL8A (60S ribosomal protein eL8 RPL8A)
- RPS14B (40S ribosomal protein uS11 RPS14B)
- RPS17B (40S ribosomal protein eS17 RPS17B)
- RSC4 (Rsc4p)
- RTG2 (Rtg2p)
- RTG3 (Rtg3p)
- SEC2 (guanine nucleotide exchange factor SEC2)
- SET3 (histone-binding protein SET3)
- SGF11 (SAGA histone acetyltransferase complex subunit SGF11)
- SGF29 (Sgf29p)
- SGF73 (deubiquitination module subunit SGF73)
- SIN4 (Sin4p)
- SKI6 (exosome non-catalytic core subunit SKI6)
- SNF12 (Snf12p)
- SOG2 (Sog2p)
- SOH1 (mediator complex subunit SOH1)
- SPC25 (kinetochore-associated Ndc80 complex subunit SPC25)
- SPP382 (mRNA splicing protein SPP382)
- SPT15 (TATA-binding protein)
- SPT20 (Spt20p)
- SPT3 (transcriptional regulator SPT3)
- SPT7 (SAGA histone acetyltransferase complex subunit SPT7)
- SPT8 (SAGA complex subunit SPT8)
- SRB2 (Srb2p)
- SRB4 (Srb4p)
- SRB5 (Srb5p)
- SRB6 (Srb6p)
- SRB7 (Srb7p)
- SRB8 (Srb8p)
- SSA1 (Hsp70 family ATPase SSA1)
- SSB1 (Hsp70 family ATPase SSB1)
- SSE2 (adenyl-nucleotide exchange factor SSE2)
- SSN2 (Ssn2p)
- SSN3 (cyclin-dependent serine/threonine protein kinase SSN3)
- SUS1 (Sus1p)
- TAF1 (histone acetyltransferase)
- TAF10 (Taf10p)
- TAF11 (TATA-binding protein-associated factor TAF11)
- TAF12 (Taf12p)
- TAF3 (Taf3p)
- TAF4 (Taf4p)
- TAF5 (chromatin modification protein)
- TAF6 (TATA-binding protein-associated factor TAF6)
- TAF7 (TATA-binding protein-associated factor TAF7)
- TAF9 (chromatin modification protein)
- TAO3 (Tao3p)
- TEF1 (translation elongation factor EF-1 alpha)
- TEL2 (Tel2p)
- TFB2 (TFIIH/NER complex subunit TFB2)
- THP1 (Thp1p)
- TRA1 (histone acetyltransferase TRA1)
- TRX3 (Trx3p)
- UBP8 (ubiquitin-specific protease UBP8)
- URA2 (bifunctional carbamoylphosphate synthetase/aspartate transcarbamylase)
- VAS1 (valine--tRNA ligase)
- VPS4 (AAA family ATPase VPS4)
- VPS71 (Vps71p)
- YAP1 (DNA-binding transcription factor YAP1)
- YRA1 (RNA-binding protein YRA1)
